# Psychotic Disorders

Organism: Homo sapiens
Source: Harmonizome dataset CTD Gene-Disease Associations
Set type: disease
Association: gene-disease associations by manual literature curation
Measurement: association by literature curation

Genes (163):
DRD5, SNAP25, SELENBP1, NR3C1, PVALB, BDNF, CPLX1, AVP, HTR1B, NTRK1, CPLX2, GRIN1, HTR2A, DRD2, PRL, CYP3A4, KCNH2, SLC22A2, CYP2D6, DRD1, HTR2C, FOS, HTR1A, ABCB1, CAT,
SLC6A4, EGR1, CASP3, DRD3, CYP2C19, NPY, NUPR1, GABRA1, PENK, GAD1, TAGLN, HMGCS1, MAOB, CRH, GABRG2, GDPD3, SOD1, MAPK1, IL6, INHBE, GABRB3, BAX, CYP2C9, DUSP1, POMC,
SLC6A3, TH, SLC2A3, FOSB, ARC, TNF, JUNB, DEPP1, CYP1A2, BCL2, MAPK3, CAMK2A, CREB1, CYP3A5, CASP7, GRIN2A, JUN, GRIN2B, CNR1, GOT2, NR0B2, PPP1R1B, SERPINA3, PDYN, GFAP,
TAC1, FABP1, ASNS, LSS, MAOA, PER1, GSK3A, GSTP1, CDK5, GABRB2, FNDC4, CAMK4, FOSL2, FAS, GAD2, DRD4, RGS2, GRIK2, WIPI1, SCD, ASAH1, ATP1A1, RELN, HOMER1, NTRK2,
AP1S1, SREBF2, SLC6A2, MBP, SREBF1, SOD2, RGS4, GSK3B, CTNNB1, HPN, GAL, MAP2, PRKCZ, GRIA1, INHA, SLC18A2, GDNF, NR4A1, PHYH, GABRA2, NR1D1, IL10, GRM1, AKT1, HMGCR,
CYP1A1, RASGRF1, TPI1, NGF, GRIA2, SCG2, GRM2, VEGFA, GNAI2, OPRM1, MAPK8, INS, DBH, PARP1, NOS2, ATP6V1B2, ALDH1A1, CHGA, PPP3CA, EGR2, ATP5F1D, CUBN, ST13, NTS, COMT,
CALM2, NEDD4, ABCC2, ALDOC, LDLR, CCND1, HIGD1A, DUSP6, CALM1, CRP, MAP2K2, HPCA, MAP2K1

Link: http://ctdbase.org/detail.go?type=disease&acc=MESH:D011618
